Organism: Mus musculus
Source: miEAA, NPInter mature

microRNAs (5):
mmu-miR-201-5p, mmu-miR-322-3p, mmu-miR-324-3p, mmu-miR-463-3p, mmu-miR-674-3p

microRNA set: Fam160b1
